Organism: Rattus norvegicus
Source: Gene Ontology annotations
Aspect: molecular function
Evidence codes: IBA biological aspect of ancestor; IDA direct assay; IEA electronic annotation; ISO sequence orthology; ISS sequence or structural similarity

Genes annotated directly (8):
- AABR07051831.1: enables, IEA; IBA
- Clcn2: enables, IDA PMID:22405205; IEA; ISO
- Gphra (golgi pH regulator A): enables, ISO
- Slc17a3 (solute carrier family 17 member 3): enables, IBA; IEA; ISO
- Tmem87a (transmembrane protein 87A): enables, ISO
- Vdac1: enables, IDA PMID:12438411; IDA PMID:15351738; IEA; ISS; 2 more
- Vdac2: enables, IEA; IBA; ISO
- Vdac3: enables, IEA; IBA

Further genes annotated to more specific terms (11):
Clcnka Ano6 Clcn1 Tmc4 Clic1 Clcn4 Ano1 Clcnkb Clcn3 Clcn6 Clcn5

GO term: voltage-gated monoatomic anion channel activity
Enables the transmembrane transfer of an anion by a voltage-gated channel. An anion is a negatively charged ion. A voltage-gated channel is a channel whose open state is dependent on the voltage across the membrane in which it is embedded.
Identifier: GO:0008308
Parent terms: is a voltage-gated monoatomic ion channel activity; is a monoatomic anion channel activity
Child terms with annotated genes: voltage-gated chloride channel activity (12)
